Organism: Homo sapiens
Source: Gene Ontology annotations
Aspect: biological process
Evidence codes: IBA biological aspect of ancestor; IDA direct assay; IEA electronic annotation

Genes annotated directly (4):
- PFKFB1 (6-phosphofructo-2-kinase/fructose-2,6-biphosphatase 1): involved in, IDA PMID:12379646; IDA PMID:2837207; IEA; IBA
- PFKFB2 (6-phosphofructo-2-kinase/fructose-2,6-biphosphatase 2): involved in, IDA PMID:27802586; IEA; IBA
- PFKFB3 (6-phosphofructo-2-kinase/fructose-2,6-biphosphatase 3): involved in, IDA PMID:1749976; IEA; IBA
- PFKFB4 (6-phosphofructo-2-kinase/fructose-2,6-biphosphatase 4): involved in, IEA; IBA

Complexes and other annotated entities (3):
- 6-phosphofructo-2-kinase/fructose-2,6-biphosphatase 3 complex: involved in, IDA PMID:1749976
- 6-phosphofructo-2-kinase/fructose-2,6-biphosphatase 2 complex: involved in, IDA PMID:27802586
- 6-phosphofructo-2-kinase/fructose-2,6-biphosphatase 1 complex: involved in, IDA PMID:12379646

GO term: fructose 2,6-bisphosphate metabolic process
The chemical reactions and pathways involving fructose 2,6-bisphosphate. The D enantiomer is an important regulator of the glycolytic and gluconeogenic pathways. It inhibits fructose 1,6-bisphosphatase and activates phosphofructokinase.
Identifier: GO:0006003
Synonyms: fructose 2,6-bisphosphate metabolism
Parent terms: is a organophosphate metabolic process; is a carbohydrate derivative metabolic process
